Term: Koolen de Vries syndrome
Species: Homo sapiens
Database: DISEASES (Jensen lab), knowledge channel; confidence from 1 to 5
Description: A syndrome that is characterized by developmental delay, intellectual disability, muscle weakness (hypotonia), epilepsy, distinctive facial features and congenital malformations of the heart, urogenital tract and the central nervous system, and has material basis in either a chromosome 17 (17q21.31) microdeletion or a mutation in the KANSL1-gene.
Identifier: DOID:0050880
Synonyms: 17q21.31 deletion syndrome; 17q21.31 microdeletion syndrome; chromosome 17q21.31 deletion syndrome; Chromosome 17q21.31 Microdeletion Syndrome; KANSL1-related condition; KANSL1-related intellectual disability syndrome
Parent terms: is a autosomal dominant intellectual developmental disorder; is a chromosomal deletion syndrome; is a Multiple Abnormalities

Genes annotated directly (1):
- KANSL1 (KAT8 regulatory NSL complex subunit 1): confidence 5, MedlinePlus
